Statin inhibition of cholesterol production
Homo sapiens, Harmonizome dataset WikiPathways Pathways 2024

Link: https://www.wikipathways.org/pathways/WP430.html
Set type: pathway
Association: protein-pathway associations from curated pathways
Measurement: association by literature curation

Genes (29):
- ABCA1 (ATP binding cassette subfamily A member 1)
- LRP1 (LDL receptor related protein 1)
- DGAT1 (diacylglycerol O-acyltransferase 1)
- ACSS1 (acyl-CoA synthetase short chain family member 1)
- APOC2 (apolipoprotein C2)
- LPL (lipoprotein lipase)
- LCAT (lecithin-cholesterol acyltransferase)
- SCARB1 (scavenger receptor class B member 1)
- PLTP (phospholipid transfer protein)
- APOB (apolipoprotein B)
- MTTP (microsomal triglyceride transfer protein)
- HMGCR (3-hydroxy-3-methylglutaryl-CoA reductase)
- APOA5 (apolipoprotein A5)
- ABCG8 (ATP binding cassette subfamily G member 8)
- APOC1 (apolipoprotein C1)
- APOA4 (apolipoprotein A4)
- APOE (apolipoprotein E)
- APOC3 (apolipoprotein C3)
- PDIA2 (protein disulfide isomerase family A member 2)
- LIPC (lipase C, hepatic type)
- FDFT1 (farnesyl-diphosphate farnesyltransferase 1)
- CETP (cholesteryl ester transfer protein)
- APOA1 (apolipoprotein A1)
- APOA2 (apolipoprotein A2)
- LDLR (low density lipoprotein receptor)
- SOAT1 (sterol O-acyltransferase 1)
- ABCG5 (ATP binding cassette subfamily G member 5)
- SQLE (squalene epoxidase)
- CYP7A1 (cytochrome P450 family 7 subfamily A member 1)
